congenital disorder of glycosylation Ik
Mus musculus, Alliance of Genome Resources disease annotations

A congenital disorder of glycosylation I that is characterized by severe developmental and psychomotor delay, muscular hypotonia, intractable early-onset seizures, and microcephaly and has material basis in homozygous or compound heterozygous mutation in the gene encoding beta-1,4-mannosyltransferase on chromosome 16p13.

Identifier: DOID:0080563
Synonyms: ALG1-congenital disorder of glycosylation; ALG1-related condition; CDG1K; CDG Ik; CDGIk; congenital disorder of glycosylation 1k
Parent terms: is a congenital disorder of glycosylation type I; is a autosomal recessive disease
Evidence codes: IEA electronic annotation

Associated genes (1):
- Alg1 (ALG1 chitobiosyldiphosphodolichol beta-mannosyltransferase): implicated via orthology, IEA based on ALG1 (Hsa), ALG1 (Sce)
